acid sphingomyelin phosphodiesterase activity
Xenopus tropicalis, Gene Ontology annotations

Catalysis of the reaction: H2O + sphingomyelin = ceramide + choline phosphate + H+ in an acidic environment.

Identifier: GO:0061750
Synonyms: acid sphingomyelinase
Parent terms: is a sphingomyelin phosphodiesterase activity
Aspect: molecular function
Evidence codes: IBA biological aspect of ancestor

Genes annotated directly (1):
- smpd1 (sphingomyelin phosphodiesterase 1): enables, IBA
